Organism: Homo sapiens
Source: miEAA, NPInter mature

microRNAs (8):
hsa-miR-1224-3p, hsa-miR-1249-3p, hsa-miR-138-2-3p, hsa-miR-184, hsa-miR-3064-3p, hsa-miR-384, hsa-miR-6504-3p, hsa-miR-874-3p

microRNA set: NPRL2
